Organism: Drosophila melanogaster
Source: Gene Ontology annotations
Aspect: biological process
Evidence codes: IEP expression pattern; IMP mutant phenotype

Genes annotated directly (17):
- Act42A (Actin 42A): involved in, IEP PMID:9344535
- Act57B (Actin 57B): involved in, IEP PMID:9344535
- Act5C (Actin 5C): involved in, IEP PMID:9344535
- Act87E (Actin 87E): involved in, IEP PMID:9344535
- alpha-Spec (alpha Spectrin): involved in, IEP PMID:9344535
- asp (abnormal spindle): involved in, IMP PMID:15242765
- Btk (Bruton tyrosine kinase): involved in, IMP PMID:15979065
- chb (chromosome bows): involved in, IMP PMID:12538517
- cuff (cutoff): involved in, IMP PMID:17363252
- Dhc64C (Dynein heavy chain 64C): involved in, IMP PMID:15292454
- hts (hu li tai shao): involved in, IMP PMID:15292454
- kel (kelch): involved in, IMP PMID:15979065
- Lis-1 (Lissencephaly-1): involved in, IMP PMID:10498683
- nclb (no child left behind): involved in, IMP PMID:21752937
- otu (ovarian tumor): acts upstream of, IMP PMID:9344535
- Rab11 (Rab11): involved in, IMP PMID:17715175
- Src64B (Src oncogene at 64B): involved in, IMP PMID:15979065

GO term: ovarian fusome organization
A process that is carried out at the cellular level which results in the assembly, arrangement of constituent parts, or disassembly of the fusome of ovarian cells, an organelle derived from the spectrosome. It anchors the mitotic spindle pole to provide orientation during cystoblast cell divisions.
Identifier: GO:0030723
Synonyms: ovarian fusome organisation
Parent terms: is a fusome organization; part of germarium-derived egg chamber formation
